structural molecule activity (GO:0005198)
Mus musculus, miEAA, GO Annotations indirect mature

microRNAs (42):
mmu-let-7b-5p, mmu-miR-124-3p, mmu-miR-129-5p, mmu-miR-133a-3p, mmu-miR-136-5p, mmu-miR-149-5p, mmu-miR-15a-5p, mmu-miR-17-5p, mmu-miR-181a-5p, mmu-miR-1931, mmu-miR-19b-3p, mmu-miR-1a-3p, mmu-miR-223-3p, mmu-miR-24-3p, mmu-miR-26a-5p, mmu-miR-296-3p, mmu-miR-297a-5p, mmu-miR-298-5p, mmu-miR-29b-3p, mmu-miR-3067-5p, mmu-miR-3098-5p, mmu-miR-30e-5p, mmu-miR-324-3p, mmu-miR-329-3p, mmu-miR-34b-5p,
mmu-miR-350-3p, mmu-miR-362-3p, mmu-miR-425-5p, mmu-miR-450b-5p, mmu-miR-466d-5p, mmu-miR-466i-3p, mmu-miR-466i-5p, mmu-miR-466k, mmu-miR-466l-5p, mmu-miR-466m-3p, mmu-miR-466o-3p, mmu-miR-5107-5p, mmu-miR-541-5p, mmu-miR-758-3p, mmu-miR-7b-5p, mmu-miR-9-5p, mmu-miR-96-3p
